# hsa-miR-501-5p

Organism: Homo sapiens
Source: Harmonizome dataset TargetScan Predicted Nonconserved microRNA Targets
Set type: microRNA
Association: target gene-microRNA associations predicted using nonconserved miRNA seed sequences
Measurement: association by computational motif search

Genes (405):
GAS2, URB2, KPNA7, CSE1L, TRIM65, PSG9, ZFYVE9, NCOA1, PET117, MRPS16, SNRPF, MAGEB6, ZNF519, PPHLN1, BMI1, BBS7, SLIT3, COMMD3-BMI1, CLCA4, LRIG3, GLT6D1, CYP4Z1, KLHDC1, ERGIC2, RIPK2,
MRPL21, NLRP11, HTR1F, SPACA1, NR4A3, DCDC2, UNC45B, ZC3HAV1L, ACMSD, METTL13, COL5A1, MBNL2, OMA1, CLCN3, BLID, GSTM3, NXPH1, MTREX, ARID3A, PCOLCE2, ATP5MC3, ABCC2, IPO11, TRNT1, POLR2C,
PSG6, CLUL1, KIAA0825, CNP, MTRNR2L5, SRBD1, WIPF2, FCRL4, PSG2, JADE3, ZBTB1, PMPCB, FSTL1, CYP4F3, RRP15, GTF2H2, DRAM2, BRI3BP, SH2D1A, TMEM217, PMP2, ZNF345, DCLK3, ODAD2, APRG1,
PWP1, GTF2H2C_2, PSG11, GTF2H2C, HOXB7, ARHGEF38, PEX12, CFAP61, R3HDML, PDE7A, OTUD1, IDE, ZNF90, HMGB3, NRIP1, PCDHB12, PRRC2A, MATR3, OSBPL9, MCPH1, YOD1, SPRR2E, SPRR2A, CYP4F2, EXOC4,
SPTLC1, IFT25, MTRNR2L1, RYK, CPED1, CLDN1, MYB, GLIPR1L2, RDX, NANOGNB, APLF, TNKS2, HDAC8, GALK2, TMBIM4, SLC35A3, GRAMD2B, TMEM145, ZNF606, SNX13, NOB1, XK, TOGARAM1, COL25A1, PUS10,
ENGASE, TMEM221, BBS9, REG4, SPTSSB, MTMR10, NCOA2, PPAT, UBE3D, RNF168, SMC1A, LAMA3, HTR3D, NOX1, TAF1, ERCC6, ACTR3, ADH6, PARP6, SNX24, HDIP1, KCND2, MUC21, AFM, RNF103,
LIX1, TNFSF11, CROT, PPIL2, NIPA1, TRA2B, NFE2L2, PRPS2, MTNAP1, DCLRE1A, RFTN2, TAX1BP1, ZNF451, SLC46A3, ZNF764, UNC5CL, PUS7, MMP13, C5orf15, TAC3, BAG2, TECRL, UGT8, TSLIG2, SHMT1,
LRRC19, POLR3B, IFT57, DMAC2L, KCNK1, LEKR1, DDX4, DYRK1A, PRPF39, UBA5, SCPEP1, SRGN, ZNF718, EML1, ATP5MG, TRAK1, SMYD2, HCN1, FTO, ZNF8, ZNF559-ZNF177, VSIG4, CUL1, EPB41L5, SIK3,
DENND6A, EIF4E, CSTF3, TMEM207, MED6, MICU3, ZNF177, KBTBD13, ZFR, CLEC14A, ZBTB2, NTM, PEX2, PSIP1, KTN1, LINC02909, FCHO2, SELE, CD2AP, ANPEP, NNT, VPS4B, MAP2K1, PTPN20, FJX1,
NFIL3, TRIM32, ADGRG6, DNAJC25, HMGCS1, MEAK7, CLIC4, LRP1B, SLC39A8, UBE2D2, SGK1, CCL4, CCL4L1, CCL4L2, ING3, C1S, MIA3, TRABD, TMEM67, VPS13A, ADAP2, CT45A5, RPL12, UNC80, B4GALT4,
PPP6R3, C17orf75, RBM41, SAMD12, VKORC1L1, LPAR1, MAN2B2, PHAX, UTF1, AMER3, PEF1, CIAO2A, CAPN7, CNNM4, SPACA5B, ENPP4, SPACA5, E2F3, PSMB2, ANKIB1, CYP7A1, FOSL2, IRX5, RAB10, DENND10,
RPS27L, CTSL, FBXW8, B3GALNT1, AIMP1, CTSO, LEPROTL1, VAV1, TTLL2, SCYL3, FAM228B, KIF2A, C8orf34, GRIA4, DUSP10, MTMR6, CSTA, HACE1, EMB, SUB1, SLC12A3, COG6, MAPKAPK3, NOC3L, IVNS1ABP,
NHLRC1, ASPHD2, CES1, HYCC2, H2AP, FGF23, IER3IP1, NMNAT3, KREMEN2, AHR, CFAP91, GRK3, FOXC1, RAP1GDS1, SUCLA2, IL18BP, SMC4, DLG1, ANGPTL5, METTL21A, HLA-DPA1, HAP1, GFOD1, DRG2, TMEM100,
LCORL, ANKRD34B, PRORP, COG7, FRA10AC1, CBLL1, TP63, SLC25A20, PPP1R8, TMEM254, KAZN, CD274, FBXO42, TEX12, PRKAR2B, PAFAH1B1, PCDH17, ZBED3, MEP1B, ZC3HAV1, BCL2L15, TMEM47, PPP1R2, PFDN4, SDR42E1,
SLC10A7, PLK4, PPCS, FAM161A, ZSCAN31, INPP4A, MYLK4, BAHD1, MS4A7, PTPRG, PLPBP, FAM162A, C15orf32, RFX5, BPNT2, DCAF4L2, TMEM97, TMEM64, STK26, ST6GAL1, SLC9C2, UBE2R2, ZNF844, PROSER2, TRPC5OS,
CEP57, ADARB1, NEDD1, NEDD9, PRPF4, PRDM2, ZZEF1, SIMC1, CAPRIN2, GTF2B, UBE3A, INSIG2, SVIP, WSB1, ZNG1A, B3GALT2, ZNG1B, ZNG1F, ZNG1C, SELENOI, SFXN4, TBC1D15, PXMP4, KCNS1, OTULINL,
ITGA9, ARHGAP28, NCBP1, ICMT, ZNG1E

Link: http://www.targetscan.org/cgi-bin/targetscan/vert_70/targetscan.cgi?mirg=hsa-miR-501-5p
